Relations of Homo sapiens GYS1 in MSigDB transcription factor motif sets, through Pathway Commons

GYS1 has its expression controlled by CEBPA; CEBPB; HIF1A; NR3C1; XBP1.